microRNA set: WP357 Fatty Acid Biosynthesis
Species: Homo sapiens
Database: miEAA, miRWalk Pathways mature

microRNAs (71):
hsa-miR-335-5p, hsa-miR-100-5p, hsa-miR-15b-5p, hsa-miR-320a-3p, hsa-miR-378a-3p, hsa-miR-186-5p, hsa-miR-215-5p, hsa-miR-615-3p, hsa-miR-455-3p, hsa-miR-93-3p, hsa-miR-30a-5p, hsa-let-7f-1-3p, hsa-miR-2110, hsa-let-7b-5p, hsa-miR-769-3p, hsa-miR-181a-5p, hsa-miR-222-3p, hsa-miR-942-5p, hsa-miR-185-5p, hsa-miR-331-3p, hsa-miR-155-5p, hsa-miR-484, hsa-miR-92a-3p, hsa-miR-17-5p, hsa-miR-92b-3p,
hsa-miR-23b-3p, hsa-miR-191-5p, hsa-miR-1229-3p, hsa-miR-149-5p, hsa-miR-24-3p, hsa-miR-125a-5p, hsa-miR-324-5p, hsa-miR-196a-5p, hsa-miR-26b-5p, hsa-miR-151a-3p, hsa-miR-340-5p, hsa-miR-130b-5p, hsa-miR-34a-5p, hsa-miR-339-5p, hsa-miR-124-3p, hsa-miR-125b-5p, hsa-miR-10a-3p, hsa-miR-324-3p, hsa-miR-221-3p, hsa-miR-320b, hsa-miR-326, hsa-miR-148b-3p, hsa-let-7e-5p, hsa-miR-361-5p, hsa-miR-1268a,
hsa-miR-877-3p, hsa-miR-10b-5p, hsa-miR-18a-3p, hsa-miR-15a-5p, hsa-miR-328-3p, hsa-miR-27b-3p, hsa-miR-877-5p, hsa-miR-197-3p, hsa-miR-26a-5p, hsa-miR-1303, hsa-miR-16-5p, hsa-miR-152-3p, hsa-miR-128-3p, hsa-miR-744-5p, hsa-miR-375-3p, hsa-miR-193b-3p, hsa-miR-1-3p, hsa-miR-10a-5p, hsa-miR-423-3p, hsa-miR-93-5p, hsa-miR-192-5p
